Disease: familial temporal lobe epilepsy 1
Species: Danio rerio
Database: Alliance of Genome Resources disease annotations
Description: A temporal lobe epilepsy characterized by autosomal dominant inheritance of partial seizures originating from the temporal lobe that are often accompanied by auditory symptoms and that has material basis in heterozygous mutation in the LGI1 gene on chromosome 10q24.
Identifier: DOID:0060748
Synonyms: ADLTE; ADPEAF; AUTOSOMAL DOMINANT EPILEPSY WITH AUDITORY FEATURES; Autosomal Dominant Lateral Temporal Lobe Epilepsy; Autosomal dominant partial epilepsy with auditory features; ETL1
Parent terms: is a autosomal dominant disease; is a temporal lobe epilepsy; is a sleep disorder
Evidence codes: IEA electronic annotation

Associated genes (2):
- lgi1a (leucine rich glioma inactivated 1a): implicated via orthology, IEA based on LGI1 (Hsa), Lgi1 (Mmu)
- lgi1b (leucine rich glioma inactivated 1b): implicated via orthology, IEA based on LGI1 (Hsa), Lgi1 (Mmu)
